Set: Fetal Development-L2-Placenta-Syncytiotrophoblasts And Villous Cytotrophoblasts
Species: Homo sapiens
Database: Enrichr library Azimuth 2023
Set type: marker genes of a cell type
Resource: https://azimuth.hubmapconsortium.org/

Genes (9):
- ARL15 (ARF like GTPase 15)
- EGFR (epidermal growth factor receptor)
- FBN2 (fibrillin 2)
- KANK1 (KN motif and ankyrin repeat domains 1)
- MBNL3 (muscleblind like splicing regulator 3)
- RHOBTB1 (Rho related BTB domain containing 1)
- RP11-30J20.1
- SVEP1 (sushi, von Willebrand factor type A, EGF and pentraxin domain containing 1)
- ZFAT (zinc finger and AT-hook domain containing)
